Organism: Caenorhabditis elegans
Source: Gene Ontology annotations
Aspect: cellular component
Evidence codes: IBA biological aspect of ancestor; IEA electronic annotation

Genes annotated directly (4):
- dld-1: part of, IBA
- dlst-1: part of, IEA
- ogdh-1: part of, IBA
- oxy-5 (uncharacterized protein): part of, IBA

GO term: oxoglutarate dehydrogenase complex
A multi-enzyme complex that catalyzes the oxidative decarboxylation of alpha-ketoglutarate (also known as 2-oxoglutarate) to form succinyl-CoA. The complex comprises multiple copies of three enzymes referred to as E1, E2 and E3: oxoglutarate dehydrogenase (lipoamide) (E1), dihydrolipoamide S-succinyltransferase (E2) and dihydrolipoamide dehydrogenase (E3). Additional proteins may also be present.
Identifier: GO:0045252
Synonyms: alpha-ketoglutarate dehydrogenase complex; dihydrolipoamide S-succinyltransferase complex; KGDHC
Parent terms: is a tricarboxylic acid cycle heteromeric enzyme complex; is a alpha-ketoacid dehydrogenase complex; is a transferase complex
